Disease: holoprosencephaly 3
Species: Danio rerio
Database: Alliance of Genome Resources disease annotations
Description: A holoprosencephaly that has material basis in heterozygous mutation in the SHH gene on chromosome 7q36.
Identifier: DOID:0110875
Synonyms: HLP3; HPE3
Parent terms: is a autosomal dominant disease; is a holoprosencephaly
Evidence codes: IEA electronic annotation

Associated genes (2):
- shha (sonic hedgehog signaling molecule a): implicated via orthology, IEA based on SHH (Hsa), Shh (Mmu)
- shhb (sonic hedgehog signaling molecule b): implicated via orthology, IEA based on SHH (Hsa), Shh (Mmu)
